NPM3
Homo sapiens, miEAA, NPInter mature

microRNAs (30):
hsa-miR-126-3p hsa-miR-1305 hsa-miR-1323 hsa-miR-205-3p hsa-miR-3137 hsa-miR-3202 hsa-miR-379-3p hsa-miR-380-3p hsa-miR-411-3p hsa-miR-4269 hsa-miR-4303 hsa-miR-451a hsa-miR-491-3p hsa-miR-501-3p hsa-miR-513a-3p hsa-miR-513c-5p hsa-miR-515-3p hsa-miR-519e-3p hsa-miR-548a-3p hsa-miR-548c-3p hsa-miR-548d-3p hsa-miR-548e-3p hsa-miR-548f-3p hsa-miR-548t-5p hsa-miR-548u
hsa-miR-548x-3p hsa-miR-606 hsa-miR-628-3p hsa-miR-640 hsa-miR-940
